Organism: Homo sapiens
Source: Human Phenotype Ontology gene annotations

Genes with this phenotype in their diseases (25):
- BMP2 (bone morphogenetic protein 2): brachydactyly type A2 (OMIM:112600); Brachydactyly type A2 (ORPHA:93396, occasional)
- BMPR1B (bone morphogenetic protein receptor type 1B): brachydactyly type A2 (OMIM:112600); brachydactyly type A1D (OMIM:616849, 2/2); Brachydactyly type A2 (ORPHA:93396, occasional)
- DVL1 (dishevelled segment polarity protein 1): autosomal dominant Robinow syndrome 1 (OMIM:180700)
- ERF (ETS2 repressor factor): Chitayat syndrome (OMIM:617180, 3/3)
- GDF5 (growth differentiation factor 5): brachydactyly type A2 (OMIM:112600); brachydactyly type A1C (OMIM:615072, 4/4); Angel-shaped phalango-epiphyseal dysplasia (ORPHA:63442, very frequent); 2 more
- GeneID:105259599: Silver-Russell Syndrome 1 (OMIM:180860)
- GJA1 (gap junction protein alpha 1): oculodentodigital dysplasia (OMIM:164200)
- GNB2 (G protein subunit beta 2): neurodevelopmental disorder with hypotonia and dysmorphic facies (OMIM:619503, 1/1)
- HOXA13 (homeobox A13): hand-foot-genital syndrome (OMIM:140000, 1/1)
- HOXD13 (homeobox D13): synpolydactyly type 1 (OMIM:186000); Brachydactyly-syndactyly, Zhao type (ORPHA:93409, very frequent)
- IGF2 (insulin like growth factor 2): Silver-Russell Syndrome 1 (OMIM:180860)
- MYCN (MYCN proto-oncogene, bHLH transcription factor): Feingold syndrome type 1 (ORPHA:391641, frequent)
- NIN (ninein): Microcephalic primordial dwarfism, Dauber type (ORPHA:319675, frequent); Seckel syndrome 7 (OMIM:614851, 1/2)
- NOG (noggin): multiple synostoses syndrome 1 (OMIM:186500, 2/5)
- PUF60 (poly(U) binding splicing factor 60): 8q24.3 microdeletion syndrome (ORPHA:508488, frequent)
- PUM1 (pumilio RNA binding family member 1): neurodevelopmental disorder with motor abnormalities, seizures, and facial dysmorphism (OMIM:620719, 1/1)
- RAI1 (retinoic acid induced 1): Smith-Magenis syndrome (OMIM:182290, 1/2)
- RBBP8 (RB binding protein 8, endonuclease): Jawad syndrome (OMIM:251255)
- ROR2 (ROR family WNT receptor 2): autosomal recessive Robinow syndrome (OMIM:268310)
- RUNX2 (RUNX family transcription factor 2): cleidocranial dysplasia 1 (OMIM:119600); metaphyseal dysplasia-maxillary hypoplasia-brachydacty syndrome (OMIM:156510)
- SRCAP (Snf2 related CREBBP activator protein): Floating-Harbor syndrome (OMIM:136140, 1/9)
- TBX5 (T-box transcription factor 5): Holt-Oram syndrome (OMIM:142900, 2/2)
- TFAP2B (transcription factor AP-2 beta): Char syndrome (ORPHA:46627, frequent)
- WNT5A (Wnt family member 5A): autosomal dominant Robinow syndrome 1 (OMIM:180700)
- ZRSR2 (zinc finger CCCH-type, RNA binding motif and serine/arginine rich 2): orofaciodigital syndrome 21 (OMIM:301132, 1/2)

Phenotype: Short middle phalanx of the 5th finger
Hypoplastic/small middle phalanx of the fifth finger.
Identifier: HP:0004220
Synonyms: 5th finger middle phalangeal hypoplasia; Brachymesophalangism V; Brachymesophalangy V (finger); Fifth finger mid-phalanx hypoplasia; Hypoplastic fifth finger middle phalanx; Hypoplastic middle phalanx of the 5th finger
Parent terms: is a Short middle phalanx of finger; is a Aplasia/Hypoplasia of the middle phalanx of the 5th finger; is a Short 5th finger; is a Type A brachydactyly
